# PMC5263239-mmc2.xls-KOPN-8 - MLL-ENL-Spreading Targets Gene Names 108 Unique KMT2A

Organism: Homo sapiens
Source: Enrichr library Rummagene transcription factors
Set type: gene sets mined from supplementary tables of open-access papers
Resource: https://rummagene.com/

Genes (96):
REEP3, BCL11A, ZEB2, EBF1, SHISAL2A, SMIM14, RAB8B, ZNF521, SYT1, ZNF367, FAABTP, CALM1, PDE4DIP, DUSP22, SCAF11, GPATCH11, DGKH, MEF2C, TCF12, PCDH10, APOLD1, NRIP1, RNF220, SUPT3H, FAM78A,
TTBK2, MYO6, RNASEH2B, ZC3H12C, RHOH, MEIS1, PTEN, MAP3K20, ATP8B4, PCDH9, SPEN, SPAG6, HIPK3, TTC7A, CPEB2, ADK, FDFT1, SAMSN1, IGF2BP2, MBNL1, TM9SF2, SLC12A6, BCL6, GNAQ, ARID2,
JMJD1C, EGLN1, KLRK1, GUCY1A1, USP34, TGFBR2, PLEKHA2, RHOBTB3, ZNF566, ARPP21, SATB1, BAZ2B, PPP6R1, NDUFC1, IKZF1, PHIP, IRAG2, LYN, TCF4, FLT3, CDK6, ZHX2, ARID1B, MAP3K5, PAX5,
HIVEP2, SENP6, PDE4B, QRSL1, BCL7A, SYK, PLEKHG3, COL19A1, LCP1, PDE4D, RREB1, LGR5, FOXP1, UBASH3B, RAG1, RUNX2, RNF125, KLRC4-KLRK1, CELF2, RNF170, LAT2

Study: PMC5263239
